Wnts (WNT)
Drosophila melanogaster, FlyBase gene groups

Identifier: FBgg0000162
Parent terms: subgroup of Receptor ligands (RLIG)

Members (7):
wg Wnt10 Wnt2 Wnt4 Wnt5 Wnt6 wntD
